Set: 14627989-Table2
Species: Homo sapiens
Database: Harmonizome dataset GeneSigDB Published Gene Signatures
Study: PMID:14627989
Link: http://genesigdb.org/genesigdb/signaturedetail.jsp?signatureId=14627989-Table2
Set type: PubMedID
Association: gene-PubMedID associations by PubMedID of publication reporting gene signature
Measurement: association by data aggregation

Genes (28):
- ARF1 (ARF GTPase 1)
- CA12 (carbonic anhydrase 12)
- CCN2 (cellular communication network factor 2)
- CXCL8 (C-X-C motif chemokine ligand 8)
- EDNRA (endothelin receptor type A)
- EIF2AK2 (eukaryotic translation initiation factor 2 alpha kinase 2)
- ENG (endoglin)
- FGF2 (fibroblast growth factor 2)
- ID3 (inhibitor of DNA binding 3)
- ID4 (inhibitor of DNA binding 4)
- IFIT1 (interferon induced protein with tetratricopeptide repeats 1)
- IFITM1 (interferon induced transmembrane protein 1)
- IFITM2 (interferon induced transmembrane protein 2)
- IGFBP1 (insulin like growth factor binding protein 1)
- IGFBP3 (insulin like growth factor binding protein 3)
- IGFBP5 (insulin like growth factor binding protein 5)
- IL1R1 (interleukin 1 receptor type 1)
- INHBA (inhibin subunit beta A)
- LTBP2 (latent transforming growth factor beta binding protein 2)
- MX1 (MX dynamin like GTPase 1)
- MYLK (myosin light chain kinase)
- NOTCH3 (notch receptor 3)
- PLAU (plasminogen activator, urokinase)
- PLK1 (polo like kinase 1)
- SERPINE1 (serpin family E member 1)
- THBS1 (thrombospondin 1)
- TIMP3 (TIMP metallopeptidase inhibitor 3)
- TNC (tenascin C)
